RNA-directed RNA polymerase complex
Canis lupus familiaris, Gene Ontology annotations

A protein complex that possesses RNA-directed RNA polymerase activity.

Identifier: GO:0031379
Parent terms: is a RNA polymerase complex
Child terms with annotated genes: nuclear RNA-directed RNA polymerase complex (1); TERT-RMRP complex (1)
Aspect: cellular component
Evidence codes: IEA electronic annotation

Genes annotated directly (1):
- TERT (telomerase reverse transcriptase): part of, IEA

Further genes annotated to more specific terms (1):
- ZNFX1 (zinc finger NFX1-type containing 1)
